GO term: positive regulation of low-density lipoprotein particle clearance
Species: Canis lupus familiaris
Database: Gene Ontology annotations
Description: Any process that activates or increases the frequency, rate or extent of low-density lipoprotein particle clearance.
Identifier: GO:1905581
Synonyms: positive regulation of LDL clearance; up regulation of LDL clearance; up regulation of low-density lipoprotein particle clearance; up-regulation of LDL clearance; up-regulation of low-density lipoprotein particle clearance; upregulation of LDL clearance
Parent terms: is a positive regulation of lipoprotein particle clearance; is a regulation of low-density lipoprotein particle clearance
Regulates: positively regulates low-density lipoprotein particle clearance
Aspect: biological process
Evidence codes: IEA electronic annotation

Genes annotated directly (1):
- LDLRAP1 (low density lipoprotein receptor adaptor protein 1): involved in, IEA
